# connective tissue development

Organism: Homo sapiens
Source: Gene Ontology annotations
Aspect: biological process
Evidence codes: IEA electronic annotation; IMP mutant phenotype

The progression of a connective tissue over time, from its formation to the mature structure.

Genes annotated directly (1):
- SLC39A13 (solute carrier family 39 member 13): involved in, IMP PMID:18985159; IEA

Further genes annotated to more specific terms (123):
ABHD15 ACAT1 ACTA2 ADAMTS12 ADAMTS7 ADGRG6 AGRN AMELX ARID5B ATF2 ATP7A BMP1 BMP2 BMP4 BMPR1A BMPR1B BMPR2 CASR CCN3 CD34 CD44 CER1 CHI3L1 COL11A2 COL2A1
COL3A1 COMP CREB3L2 CRIP1 CTDSPL2 DAG1 DDRGK1 DGAT2 DYRK1B EGR1 EIF2AK3 EPYC EVC FGF2 FGF4 FGFR3 FOXD1 FTO GATA3 GDF2 GDF5 GHR GHRL GPLD1 GPR82
GUCA2B HES5 HMGA2 HMGCS2 HOXA11 HOXD3 HRAS HYAL1 HYAL2 HYAL3 IHH IL17F ITGB8 LRP5 LUM MEF2C MGP MUSTN1 NFATC2 NFIA NFIB NOTCH1 NPPC NPR2 OGN
OPTC OSR1 OSR2 OTOR OXCT1 PAXIP1 PDGFB PDGFRB PGRMC2 PKD1 PPARGC1A RARG RASAL2 RB1 RORC RUNX1 RUNX2 RUNX3 SCX SH3PXD2B SLC26A2 SLC39A14 SNORC SNX19 SOX5
SOX6 SOX8 SOX9 SPTLC2 STC1 SULF1 SULF2 TGFB1 TGFBI TGFBR2 TIMP1 TRIP11 TRPV4 TSKU VPS13B WNT10B WNT2B WNT5B WNT7A WNT7B XBP1 ZBTB16 ZNF516

Identifier: GO:0061448
Parent terms: is a tissue development; is a animal gross anatomical part developmental process
Child terms with annotated genes: growth plate cartilage development (9); tendon development (3); cartilage development (90); adipose tissue development (24); prostate gland stromal morphogenesis (1); glomerular mesangium development (6); renal capsule development (1)
